Organism: Mus musculus
Source: Rat Genome Database disease ontology annotations
Evidence codes: IAGP association of genotype and phenotype; ISO sequence orthology

Genes annotated directly (4):
- Fras1: IAGP from MouseDO; ISO from ClinVar PMID:12766769; ISO from CTD PMID:17163535
- Frem1 (Fras1 related extracellular matrix protein 1): IAGP from MouseDO
- Frem2 (Fras1 related extracellular matrix protein 2): IAGP from MouseDO; ISO from CTD PMID:17163535; ISO from ClinVar PMID:18203166
- Grip1 (glutamate receptor interacting protein 1): IAGP from MouseDO; ISO from ClinVar PMID:21383172

Further genes annotated to more specific terms (12):
- Myo18b (myosin XVIIIb)
- Tlcd3a (TLC domain containing 3A)
- Odad1 (outer dynein arm docking complex subunit 1)
- Gnb5 (guanine nucleotide binding protein (G protein), beta 5)
- Adamts14 (ADAM metallopeptidase with thrombospondin type 1 motif 14)
- Lsm10 (U7 snRNP-specific Sm-like protein LSM10)
- Wdr81 (WD repeat domain 81)
- Med23 (mediator complex subunit 23)
- Mpc1 (mitochondrial pyruvate carrier 1)
- Bclaf1 (BCL2-associated transcription factor 1)
- Borcs6 (BLOC-1 related complex subunit 6)
- Aipl1 (aryl hydrocarbon receptor-interacting protein-like 1)

Disease: Fraser syndrome
A syndrome characterized by cryptophthalmos, syndactyly, ambiguous genitalia, laryngeal and genitourinary malformations, oral clefting, and mental retardation that has material basis in homozygous or compound heterozygous mutation in the FRAS1 gene on chromosome 4q21, the FREM2 gene on chromosome 13q13, or the GRIP1 gene on chromosome 12q14.
Identifier: DOID:0090001
Synonyms: cryptophthalmos-syndactyly syndrome; cryptophthalmos with other malformations
Parent terms: is a autosomal recessive disease; is a cryptophthalmia; is a syndactyly; is a syndrome; is a Urogenital Abnormalities; is a Multiple Abnormalities; is a Respiratory System Abnormalities
Child terms with annotated genes: Fraser syndrome 1 (3); Fraser syndrome 3 (13); Fraser syndrome 2 (1)
